Organism: Homo sapiens
Source: Enrichr library Enrichr Submissions TF-Gene Coocurrence
Set type: genes that most often occur with a transcription factor in gene lists submitted by users
Resource: http://amp.pharm.mssm.edu/Enrichr

Genes (299):
AAK1, ABCA1, ABL2, ACTB, ACTR2, AFF1, AHNAK, AKAP11, AKAP13, AKAP9, AKT3, ANKRD11, ANKRD12, ANKRD17, APC, APP, ARF4, ARHGAP5, ARHGEF12, ARID1A, ARID2, ARID4B, ARID5B, ARRDC3, ASH1L,
ATP2A2, ATP2B1, ATRX, ATXN1, AURKB, AZIN1, BACH1, BAZ2A, BAZ2B, BBX, BCLAF1, BHLHE40, BIRC6, BMPR2, BPTF, BRWD1, BTG2, CANX, CAPRIN1, CBL, CBX5, CCNL1, CD2AP, CD44, CDKN1A,
CELF2, CEP350, CHD1, CHD2, CHD6, CHD7, CHD9, CLIC4, CLIP1, CLOCK, CLTC, COLEC11, CPEB4, CREBBP, CREBRF, CSDE1, CSNK1A1, CTDSP2, CTNNB1, DDIT4, DDR2, DDX21, DDX3X, DDX5, DDX6,
DICER1, DPYSL2, DST, DUSP1, DYNC1H1, EEA1, EFNA2, EGR1, EIF3A, EIF4A2, EIF4G2, EIF5, ELK4, ELL2, ENAH, EP300, EPRS1, ERBIN, ETNK1, FEM1C, FLNA, FLNB, FNDC3A, FNDC3B, FNIP1,
FOS, FOSL2, FOXO3, FOXP1, FRYL, G3BP2, GLS, GNA13, GNAS, GOLGA4, GPI, GSK3B, HECTD1, HELZ, HIF1A, HIPK1, HIPK2, HIPK3, HIVEP2, HMGCS1, HNRNPA2B1, HNRNPU, HOOK1, HOOK2, HOOK3,
HSP90AA1, HSPA4, HSPA5, HSPA8, HSPH1, HUWE1, IGF1R, IGF2R, IL6ST, IQGAP1, IRS2, ITGB1, JAK1, JMJD1C, JUN, KAT6A, KDM5A, KDM5B, KIDINS220, KIF1B, KIF5B, KLF6, KLF9, KLHL24, KMT2A,
KMT2C, KMT2E, KPNB1, LARP1, LCOR, LNPEP, LPP, LRIG1, MACF1, MAP1B, MAP3K2, MAP4K4, MAPK1, MARCKS, MATR3, MBNL1, MBNL2, MCL1, MED13, MED13L, MGA, MIB1, MTDH, MYCBP2, MYH9,
MYO5A, NAMPT, NCKAP1, NCOA2, NCOA3, NCOR1, NEDD4L, NF1, NFAT5, NFIB, NIPBL, NKTR, NR3C1, NRIP1, NSD1, NUCKS1, NUFIP2, NUP153, OGA, OSBPL8, OTUD4, PAFAH1B1, PBRM1, PCM1, PDPK1,
PDS5A, PHC3, PHF3, PHIP, PICALM, PIK3C2A, PIK3R1, PJA2, PKN1, PNISR, POLR1G, PPP1R12A, PRKAR1A, PRNP, PRRC2B, PRRC2C, PTBP3, PTEN, PTP4A1, PUM2, PXDN, RANBP2, RAPGEF2, RB1CC1, RBBP6,
RBM39, RC3H2, RERE, REV3L, RICTOR, RIF1, ROCK1, ROCK2, RORA, RSF1, RTN4, SBNO1, SCAF11, SETD2, SF3B1, SGK1, SKIL, SLC38A1, SLC38A2, SLC4A7, SLK, SMARCA2, SMG1, SON, SPAG9,
SPEN, SPTBN1, SQSTM1, SRCAP, SRRM2, STAG2, STAT3, TAOK1, TBL1XR1, TEAD1, TFRC, THBS1, TJP1, TNKS2, TNPO1, TNRC6A, TNRC6B, TOP1, TPR, TRAF3, TRIM33, TRIO, TRIP12, TSC22D1, TTC3,
UBR4, UBR5, USP34, USP9X, UTRN, VEGFA, VIM, WDFY3, WDR26, WNK1, WSB1, XPO1, XRN1, YWHAZ, ZBTB20, ZEB2, ZFAND5, ZFHX3, ZFP36L1, ZFR, ZMIZ1, ZMYM2, ZNF148, ZNF292

Set: AFF4
